# pose

Organism: Homo sapiens
Source: Harmonizome dataset GeneRIF Biological Term Annotations
Set type: biological term
Association: gene-biological term associations from literature-supported statements describing functions of genes
Measurement: association by literature curation

Genes (11):
ABCG2 BRAF CD2 CXCR2 CYP1B1 CYP2E1 DRD2 PSEN2 SERPINE2 SLC6A4 SLC9A1
